Myeloma
Homo sapiens, Enrichr library MAGMA Drugs and Diseases

Set type: genes mapped to variants associated with a trait
Resource: https://github.com/nybell/drugsets/tree/main/DATA/GENESETS

Genes (35):
- ABCC6 (ATP binding cassette subfamily C member 6)
- ATP7A (ATPase copper transporting alpha)
- CHST3 (carbohydrate sulfotransferase 3)
- CRBN (cereblon)
- CTLA4 (cytotoxic T-lymphocyte associated protein 4)
- CTNNB1 (catenin beta 1)
- CUL4A (cullin 4A)
- CYP1A2 (cytochrome P450 family 1 subfamily A member 2)
- CYP2C19 (cytochrome P450 family 2 subfamily C member 19)
- CYP4B1 (cytochrome P450 family 4 subfamily B member 1)
- DDB1 (damage specific DNA binding protein 1)
- ERCC1 (ERCC excision repair 1, endonuclease non-catalytic subunit)
- F2R (coagulation factor II thrombin receptor)
- FCGR3A (Fc gamma receptor IIIa)
- FCGR3B (Fc gamma receptor IIIb)
- FGF2 (fibroblast growth factor 2)
- FGFR2 (fibroblast growth factor receptor 2)
- GSTT1 (glutathione S-transferase theta 1)
- HGF (hepatocyte growth factor)
- HLA-B (major histocompatibility complex, class I, B)
- IL6R (interleukin 6 receptor)
- ITGB2 (integrin subunit beta 2)
- NAT2 (N-acetyltransferase 2)
- NFKB1 (nuclear factor kappa B subunit 1)
- PPARD (peroxisome proliferator activated receptor delta)
- PTGS2 (prostaglandin-endoperoxide synthase 2)
- RBX1 (ring-box 1)
- RPL13 (ribosomal protein L13)
- SCGB3A1 (secretoglobin family 3A member 1)
- SLC10A2 (solute carrier family 10 member 2)
- SPG7 (SPG7 matrix AAA peptidase subunit, paraplegin)
- SULT1C4 (sulfotransferase family 1C member 4)
- TNF (tumor necrosis factor)
- VWF (von Willebrand factor)
- XRCC5 (X-ray repair cross complementing 5)
